Organism: Caenorhabditis elegans
Source: Gene Ontology annotations
Aspect: biological process
Evidence codes: IBA biological aspect of ancestor

Genes annotated directly (1):
- F57B9.1 (Putative pyridoxamine 5'-phosphate oxidase): involved in, IBA

Further genes annotated to more specific terms (1):
pdxk-1

GO term: pyridoxal 5'-phosphate biosynthetic process
The chemical reactions and pathways resulting in the formation of pyridoxal phosphate, pyridoxal phosphorylated at the hydroxymethyl group of C-5, the active form of vitamin B6.
Identifier: GO:0042823
Synonyms: active vitamin B6 biosynthesis; active vitamin B6 biosynthetic process; pyridoxal phosphate anabolism; pyridoxal phosphate biosynthesis; pyridoxal phosphate formation; pyridoxal phosphate synthesis
Parent terms: is a vitamin B6 biosynthetic process; is a pyridoxal 5'-phosphate metabolic process; is a aldehyde biosynthetic process; is a organophosphate biosynthetic process
Child terms with annotated genes: pyridoxal 5'-phosphate salvage (1)
